Organism: Mus musculus (genes given as human orthologs)
Source: Harmonizome dataset MPO Gene-Phenotype Associations
Set type: phenotype
Association: gene-phenotype associations from phenotyping studies of knockout mice
Measurement: association by various assays depending on phenotype

Genes (78):
- ABCC4 (ATP binding cassette subfamily C member 4 (PEL blood group))
- ADAM17 (ADAM metallopeptidase domain 17)
- AGR2 (anterior gradient 2, protein disulphide isomerase family member)
- ANXA1 (annexin A1)
- APOA4 (apolipoprotein A4)
- AQP3 (aquaporin 3 (Gill blood group))
- ATG16L1 (autophagy related 16 like 1)
- B3GNT6 (UDP-GlcNAc:betaGal beta-1,3-N-acetylglucosaminyltransferase 6)
- BTK (Bruton tyrosine kinase)
- CCL13 (C-C motif chemokine ligand 13)
- CCR2 (C-C motif chemokine receptor 2)
- CCR5 (C-C motif chemokine receptor 5)
- CYLD (CYLD lysine 63 deubiquitinase)
- DMBT1 (deleted in malignant brain tumors 1)
- EBI3 (Epstein-Barr virus induced 3)
- EREG (epiregulin)
- ERN2 (endoplasmic reticulum to nucleus signaling 2)
- F2R (coagulation factor II thrombin receptor)
- FFAR2 (free fatty acid receptor 2)
- GCNT3 (glucosaminyl (N-acetyl) transferase 3, mucin type)
- GPR15 (G protein-coupled receptor 15)
- ICAM1 (intercellular adhesion molecule 1)
- IER3 (immediate early response 3)
- IL10 (interleukin 10)
- IL10RA (interleukin 10 receptor subunit alpha)
- IL17A (interleukin 17A)
- IL17F (interleukin 17F)
- IL17RE (interleukin 17 receptor E)
- IL18 (interleukin 18)
- IL22 (interleukin 22)
- IL23A (interleukin 23 subunit alpha)
- IL33 (interleukin 33)
- IL6 (interleukin 6)
- IL6ST (interleukin 6 cytokine family signal transducer)
- MBTPS1 (membrane bound transcription factor peptidase, site 1)
- MEP1A (meprin A subunit alpha)
- MMP7 (matrix metallopeptidase 7)
- MMP9 (matrix metallopeptidase 9)
- MST1 (macrophage stimulating 1)
- MUC2 (mucin 2, oligomeric mucus/gel-forming)
- MYD88 (MYD88 innate immune signal transduction adaptor)
- NFE2L2 (NFE2 like bZIP transcription factor 2)
- NFIL3 (nuclear factor, interleukin 3 regulated)
- NFKBID (NFKB inhibitor delta)
- NLRP12 (NLR family pyrin domain containing 12)
- NLRP3 (NLR family pyrin domain containing 3)
- NLRP6 (NLR family pyrin domain containing 6)
- NOD2 (nucleotide binding oligomerization domain containing 2)
- NOS2 (nitric oxide synthase 2)
- NR5A2 (nuclear receptor subfamily 5 group A member 2)
- PGLYRP1 (peptidoglycan recognition protein 1)
- PGLYRP2 (peptidoglycan recognition protein 2)
- PGLYRP3 (peptidoglycan recognition protein 3)
- PGLYRP4 (peptidoglycan recognition protein 4)
- PTGS1 (prostaglandin-endoperoxide synthase 1)
- PTGS2 (prostaglandin-endoperoxide synthase 2)
- PYCARD (PYD and CARD domain containing)
- RAG1 (recombination activating 1)
- RASA1 (RAS p21 protein activator 1)
- RASGRP4 (RAS guanyl releasing protein 4)
- RETNLB (resistin like beta)
- RIGI (RNA sensor RIG-I)
- SIGIRR (single Ig and TIR domain containing)
- TBX21 (T-box transcription factor 21)
- TFF3 (trefoil factor 3)
- TICAM1 (TIR domain containing adaptor molecule 1)
- TIGAR (TP53 induced glycolysis regulatory phosphatase)
- TKTL1 (transketolase like 1)
- TLR2 (toll like receptor 2)
- TLR5 (toll like receptor 5)
- TLR9 (toll like receptor 9)
- TNFAIP3 (TNF alpha induced protein 3)
- TNFRSF14 (TNF receptor superfamily member 14)
- TP53INP1 (tumor protein p53 inducible nuclear protein 1)
- TRPV5 (transient receptor potential cation channel subfamily V member 5)
- VDR (vitamin D receptor)
- YIPF6 (Yip1 domain family member 6)
- ZNF148 (zinc finger protein 148)

Set: abnormal susceptibility to induced colitis
difference in the severity or induction threshold of colitis upon treatment of an organism with intestinal inflammation agents such as dextran sodium sulfate (DSS) (Mammalian Phenotype Ontology, MP_0013296)
Link: http://www.informatics.jax.org/searches/Phat.cgi?id=MP:0013296
